# primary adaptive immune response involving T cells and B cells

Organism: Mus musculus
Source: Gene Ontology annotations
Aspect: biological process
Evidence codes: IEA electronic annotation; ISO sequence orthology

An adaptive immune response mediated by naive T or B cells against an antigen not previously encountered by immune system.

Genes annotated directly (1):
- Bach2 (BTB and CNC homology, basic leucine zipper transcription factor 2): involved in, IEA; ISO

Identifier: GO:0090721
Parent terms: is a adaptive immune response based on somatic recombination of immune receptors built from immunoglobulin superfamily domains; is a primary adaptive immune response
